Organism: Homo sapiens
Source: Enrichr library Rummagene signatures
Set type: gene sets mined from supplementary tables of open-access papers
Resource: https://rummagene.com/

Labelled down (131):
ALCAM, ANKRD28, ANXA4, AP2B1, APPBP2, BACH1, BAG6, CALCOCO2, CCAR1, CCDC47, CHD4, CITED2, CLN5, CNOT8, COPS2, CRTAP, CSNK1G3, CTCFL, CUL2, CUX1, DENND5B, DEPP1, DESI2, DIABLO, DICER1,
DMKN, EDN1, EEA1, EGR1, EIF1AD, EIF2AK1, EIF2B4, EIF2S3, EIF2S3B, FAM107B, FDFT1, FGFR1OP2, FNDC3A, FOXC1, FOXP1, GEMIN6, GLT8D1, GOPC, GPALPP1, GPRC5A, GSK3B, HACD3, HADHA, HBB, HBD,
HDLBP, HOMER3, HPS3, HSPH1, IQGAP1, IRF9, IVNS1ABP, KTN1, LBR, LCLAT1, LCOR, LEMD2, LPGAT1, LUC7L3, MAP3K20, MBNL1, MCMBP, MRPS10, MRPS27, MTF2, MYO1C, NONO, NR3C1, NUAK1, OTUD1,
P4HB, PAIP1, PAK2, PALM2AKAP2, PDGFA, PDPK1, PDPK2P, PHLDA1, PKM, PPP3CA, PRRC2C, PTEN, PUM1, RAB14, RABGAP1, RBL2, RC3H2, RGL2, RUNX1T1, SCRN1, SLC2A1, SLC7A1, SMN1, SMN2, SMNDC1,
SNX14, SOS1, SPATS2, SRP72, SRRM2, STYX, TASOR, TCF4, TCF7L2, TENT5A, THOC2, TMEM106B, TMEM183A, TMEM183BP, TMEM87A, TNKS2, TOP1, TPM4, TRRAP, TSG101, UBE3A, UBXN2A, VGLL4, WASL, WDR43,
YBX3, ZDHHC9, ZFR, ZNF148, ZNF217, ZSWIM6

Gene set: PMC5312405-oncotarget-07-60609-s002.xlsx-C Vs N dn-External Database
Study: PMC5312405
